Organism: Mus musculus
Source: miEAA, GO Annotations indirect mature

microRNAs (29):
mmu-let-7b-5p mmu-miR-129-5p mmu-miR-136-5p mmu-miR-142a-5p mmu-miR-144-3p mmu-miR-15a-5p mmu-miR-17-5p mmu-miR-1971 mmu-miR-1981-5p mmu-miR-19b-3p mmu-miR-223-3p mmu-miR-24-3p mmu-miR-26a-5p mmu-miR-301b-3p mmu-miR-3108-5p mmu-miR-33-3p mmu-miR-33-5p mmu-miR-340-5p mmu-miR-344d-3p mmu-miR-344e-3p mmu-miR-362-5p mmu-miR-369-3p mmu-miR-374b-5p mmu-miR-410-3p mmu-miR-425-5p
mmu-miR-669f-3p mmu-miR-694 mmu-miR-758-3p mmu-miR-9-5p

microRNA set: intracellular cholesterol transport (GO:0032367)
